Organism: Homo sapiens
Source: Harmonizome dataset Reactome Pathways 2024
Set type: pathway
Association: protein-pathway associations from curated pathways
Measurement: association by literature curation

Genes (75):
- AHCTF1 (AT-hook containing transcription factor 1)
- ANKLE2 (ankyrin repeat and LEM domain containing 2)
- BANF1 (barrier to autointegration nuclear assembly factor 1)
- CC2D1B (coiled-coil and C2 domain containing 1B)
- CCNB1 (cyclin B1)
- CCNB2 (cyclin B2)
- CDK1 (cyclin dependent kinase 1)
- CHMP2A (charged multivesicular body protein 2A)
- CHMP2B (charged multivesicular body protein 2B)
- CHMP3 (charged multivesicular body protein 3)
- CHMP4A (charged multivesicular body protein 4A)
- CHMP4B (charged multivesicular body protein 4B)
- CHMP4C (charged multivesicular body protein 4C)
- CHMP6 (charged multivesicular body protein 6)
- CHMP7 (charged multivesicular body protein 7)
- EMD (emerin)
- IST1 (IST1 factor associated with ESCRT-III)
- KPNB1 (karyopherin subunit beta 1)
- LBR (lamin B receptor)
- LEMD2 (LEM domain nuclear envelope protein 2)
- LEMD3 (LEM domain containing 3)
- LMNA (lamin A/C)
- LMNB1 (lamin B1)
- NDC1 (NDC1 transmembrane nucleoporin)
- NUP107 (nucleoporin 107)
- NUP133 (nucleoporin 133)
- NUP155 (nucleoporin 155)
- NUP160 (nucleoporin 160)
- NUP188 (nucleoporin 188)
- NUP205 (nucleoporin 205)
- NUP35 (nucleoporin 35)
- NUP37 (nucleoporin 37)
- NUP43 (nucleoporin 43)
- NUP54 (nucleoporin 54)
- NUP58 (nucleoporin 58)
- NUP62 (nucleoporin 62)
- NUP85 (nucleoporin 85)
- NUP93 (nucleoporin 93)
- NUP98 (nucleoporin 98 and 96 precursor)
- POM121 (POM121 transmembrane nucleoporin)
- PPP2CA (protein phosphatase 2 catalytic subunit alpha)
- PPP2R1A (protein phosphatase 2 scaffold subunit Aalpha)
- PPP2R2A (protein phosphatase 2 regulatory subunit Balpha)
- RAN (RAN, member RAS oncogene family)
- RANGAP1 (Ran GTPase activating protein 1)
- RCC1 (regulator of chromosome condensation 1)
- SEC13 (SEC13 homolog, nuclear pore and COPII component)
- SEH1L (SEH1 like nucleoporin)
- SIRT2 (sirtuin 2)
- SPAST (spastin)
- SUMO1 (small ubiquitin like modifier 1)
- TMPO (thymopoietin)
- TNPO1 (transportin 1)
- TUBA1A (tubulin alpha 1a)
- TUBA1B (tubulin alpha 1b)
- TUBA1C (tubulin alpha 1c)
- TUBA3C (tubulin alpha 3c)
- TUBA3E (tubulin alpha 3e)
- TUBA4A (tubulin alpha 4a)
- TUBA4B (tubulin alpha 4b)
- TUBA8 (tubulin alpha 8)
- TUBAL3 (tubulin alpha like 3)
- TUBB1 (tubulin beta 1 class VI)
- TUBB2A (tubulin beta 2A class IIa)
- TUBB2B (tubulin beta 2B class IIb)
- TUBB3 (tubulin beta 3 class III)
- TUBB4A (tubulin beta 4A class IVa)
- TUBB4B (tubulin beta 4B class IVb)
- TUBB6 (tubulin beta 6 class V)
- TUBB8 (tubulin beta 8 class VIII)
- TUBB8B (tubulin beta 8B)
- UBE2I (ubiquitin conjugating enzyme E2 I)
- VPS4A (vacuolar protein sorting 4 homolog A)
- VRK1 (VRK serine/threonine kinase 1)
- VRK2 (VRK serine/threonine kinase 2)

Gene set: Nuclear Envelope (NE) Reassembly
Link: https://reactome.org/PathwayBrowser/#/R-HSA-2995410
